RPS6KA4 (ribosomal protein S6 kinase A4)
Homo sapiens, KEA3, STRING.bind library

Content: physical partners from STRING

Interacting proteins (11):
AP2A2, AP2A1, MAPK14, AP2M1, CLTC, L1CAM, CLTA, AP2S1, SH3GL2, RPS6KA5, AP2B1
